# oocyte

Organism: Sus scrofa
Source: TISSUES (Jensen lab), knowledge channel; confidence from 1 to 5
Aspect: BrendaTissueOBO

The immature reproductive cell prior to fertilization; it is derived from an oogonium, and is called a primary oocyte prior to completion of the first maturation division, and a secondary oocyte between the first and second maturation division.

Genes annotated directly (1):
- CALR (calreticulin): confidence 4, UniProtKB-RC

Identifier: BTO:0000964
Parent terms: is a germ cell
